Organism: Homo sapiens
Source: UniBind robust binding sites (part 3 of 10)
Method: ChIP-seq peaks with a well-placed motif match, within 1000 bases of a transcription start site; from most of the collection's experiments

Genes with a site, most supported first, continued:
RAB6A, AP002770.1, THAP12, GVQW3, ANKRD42-DT, C11orf65, POGLUT3, ARHGEF12, CCND2-AS1, ENSG00000290063, STRAP, TM7SF3, GXYLT1, SLC38A4-AS1, PTGES3, AVIL, LOC105369187, AC124784.1, CSRP2, RNA5SP363, LOC105369885, AC063947.1, TXNRD1, GIT2, AC073575.2,
SLC8B1, KMT5A, ENSG00000273167, URAD, RN7SL272P, KATNAL1, RLIMP1, ENSG00000226519, MIR548X2, SLITRK5, MIR4500HG, ENSG00000233211, GPC6, AL354811.1, ENSG00000289204, RPS6P23, PTPN21, EIF5, ENSG00000291313, AC013356.3, RAD51, RAD51-AS1, TGM5, RPS27L, SNORD16,
SNORD18A, ENSG00000187812, ENSG00000291009, FAH, IFT140, ECI1, ENSG00000262587, LCMT1P1, ENSG00000261416, ITGAL, ENSG00000291051, ENSG00000279340, SMG6, TNFSF13, AC016876.3, ENSG00000233098, SNORD42B, MRPL45, RNU7-97P, KCNJ2-AS1, SOX9, CPSF4L, LLGL2, ENSG00000267737, SMCHD1,
ZBTB14, PRELID3A, LINC01915, ENSG00000279319, ZNF407, AC015819.2, TINCR, MYO1F, AC008734.1, SMARCA4, ZNF441, TNPO2, UNC13A, TMEM147, HSPB6, AXL, APOC2, LOC105372424, BICRA, BICRA-AS2, PRRG2, POLD1, EIPR1, CLIP4, PIRAT1,
FANCL, AC007250.1, ENSG00000233723, TIA1, TACR1-AS1, ENSG00000213400, AC062037.2, ENSG00000287362, ENSG00000256637, ENSG00000227992, AC023347.1, ENSG00000290113, LOC124900532, AC079790.1, PARD3B, AAMP, ENSG00000233868, COL4A4, RNA5SP121, SDCBP2, SDCBP2-AS1, PRND, LOC105372564, FOXA2, LOC105372640,
ENSG00000287886, ENSG00000176659, GABPA, HEMK2, KRTAP19-7, HDHD5, ENSG00000289888, MORC2, TAFA5, CPNE9, GPD1L, P4HTM, LOC124909376, GNAI2, U73169.1, TUSC2, RASSF1, ZBTB20-AS5, DAGARR, AC112482.2, IL20RB, GK5, PFN2, P2RY1, RAP2B,
AC117394.2, ENSG00000289885, MFSD1, HTR3E, RNF4, ZBED11, ENSG00000288606, AC108471.3, AASDH, ENSG00000269921, CFAP299, PYURF, PIGY, HERC3, ENSG00000245322, ENSG00000251312, USP38-DT, ENSG00000280140, AGA, ENSG00000289139, LOC105374625, ENSG00000250767, CARD6, LOC105379100, LOC107986453,
UIMC1, ENSG00000253698, BTNL8, LOC105374901, ENSG00000203498, TFAP2A, ENSG00000219314, H3C3, SNORD48, CFB, GNMT, CD109, CD109-AS1, MAP3K7, ENSG00000279498, CCDC28A, CCDC28A-AS1, LINC01625, AL138916.2, LOC100421330, TTYH3, ENSG00000286478, HIBADH, AC006960.2, INHBA-AS1,
UBE2D4, CCM2, AC004870.4, ENSG00000225507, CD36, SERPINE1, TFEC, ENSG00000004866, FEZF1, FEZF1-AS1, CREB3L2-AS1, ENSG00000214035, ENSG00000286171, AC073140.2, NUDT18, LETM2, RPL17P30, PDE7A, CASC11, SCRIB, PLEC, RN7SL849P, SUGT1P1, ENSG00000284471, TRPM3,
PCSK5, NUP188, DOLK, GPR82, ENSG00000231566, ENSG00000220125, ARHGEF6, RNU6-304P, LOC124900441, UBXN11, RN7SL165P, IFI6, AC092265.1, ENSG00000286640, PDZK1IP1, ENSG00000233203, RNU6-970P, ENSG00000224093, F3, ENSG00000288736, PTBP2, PRPF38B, ENSG00000290126, MYBPHL, AMPD2,
LAMTOR5-AS1, ENSG00000290121, CIART, ENSG00000289041, ILF2, SHC1, OR10AA1P, FCGR2A, PIGC, SNRPE, TMEM78, ENSG00000228044, ENSG00000224783, LOC124900291, ORMDL1P1, LYZL2, RPS12P17, SAR1A, CHCHD1, ENSG00000288823, MAT1A, ENSG00000233292, IFIT3, RNU2-59P, KCNIP2-AS1,
ADD3, ADD3-AS1, KRTAP5-3, ZNF195, ENSG00000289714, ENSG00000255400, LINC02683, PIK3C2A, AC010768.2, ENSG00000254786, MS4A3, MS4A6A, AP006287.3, MIR3163, ANAPC15, RN7SL778P, EMG1, PHB2, ENSG00000290146, KLRC1, DUSP16, DDX47, AC009511.2, ENSG00000258017, TUBA1B,
KRT75, GNS, ENSG00000252850, ACACB, VHRT, ATXN2, ATXN2-AS, AC069209.1, AC069209.2, VPS37B, AC145423.2, ENSG00000261553, CUL4A, SDR39U1, ENSG00000258744, SYNE2, RN7SL108P, DCAF5, SERPINA3, BDKRB1, MOK, SNRPN, UBR1, AQP9, MIR422A,
SNORD18B, ENSG00000280554, ENSG00000259265, THAP10, SIN3A, MIR9-3HG, ENSG00000225193, SELENOS, TBL3, ENSG00000277602, NTHL1, TSC2, MIR6768, DNAJA3, VPS35L, ENSG00000260899, TMEM265, CAPNS2, CTCF, LOC100505942, FCSK, ENSG00000278862, CLUH, DERL2, MIS12,
ENSG00000265099, AC010761.3, AC004477.2, SMIM36, LOC101927557, MKS1, LOC105371841, BRIP1, PECAM1, LINC02563, ENSG00000228639, AC015802.1, LOC122455342, CYTH1, LOC105371956, NDC80, METTL4, ENSG00000280302, ENSG00000289550, DSG3, RNF138, ENSG00000265008, LINC01909, ENSG00000266256, RFX2-AS1,
ANGPTL6, PRDX2, RTBDN, MPV17L2, AC008805.2, FXYD5, GPR42, U2AF1L4, ENSG00000188223, PSENEN, ENSG00000267120, PRX, AC008537.2, RPS19, CIC, ENSG00000267395, ENSG00000267265, EPS8L1, TMEM18, U91324.1, MIR3681HG, RAB10, MAT2A, KANSL3, VWA3B,
ATP5F1BP1, GCC2-AS1, MIR4435-2HG, GYPC, DARS1-AS1, CDCA7, AC006460.2, PLCL1, ENSG00000225421, ENSG00000290000, ENSG00000286307, LOC128706665, C20orf203, ENSG00000226243, RNU6-919P, COL20A1, URB1, ENSG00000256073, POFUT2, ENSG00000223768, BCL2L13, TUG1, ENSG00000228620, ENSG00000286144, SNU13,
NDUFA6-DT, ENSG00000230757, GNAT1, AC114401.1, DIMT1P1, RMP64, NEPRO-AS1, NUDT16-DT, MSL2, AC108751.4, AC068985.1, KIF3AP1, NCBP2, PIGG, MYL5, TACC3, TMEM129, LINC00504, ENSG00000289761, REST, FTLP10, UGT2A2, STATH, EREG, MAPK10,
TIFA, RPSAP35, ENSG00000251482, PALLD, AC091849.2, ENSG00000248867, PRR16, SEPTIN8, SAR1B, CD14, PCDHGA2, GRPEL2, ENSG00000285736, CYFIP2, ENSG00000279204, ENSG00000229119, ENSG00000288615, AC091393.2, ENSG00000280139, FARS2, LYRM4, ENSG00000289981, H3C10, OR2N1P, POLR1H,
POLR1HASP, ENSG00000278773, TRIM31, PFDN6, WDR46, MIR6834, SMIM29, SMIM29-AS1, YIPF3, POLR1C, SLC25A27, ELOVL5, AL034374.1, SDHAF4, HMGB1P39, AL357514.1, NT5DC1, LOC124901385, DSE, LINC02538, DACT2, RNU7-143P, AC004870.2, ENSG00000275400, ENSG00000231170,
GNB2, DGAT2L7P, RPSAP46, ENSG00000280004, CCDC71L, AC090820.2, AC069120.1, IDO1, ENSG00000285971, ELOC, CA13, ENSG00000258256, RUNX1T1, LINC02906, EBAG9, ENPP2, MROH1, ENSG00000226825, AL157829.1, ASS1, SURF1, ARSL, RNU6-800P, ENSG00000231702, GNB1-DT,
TNFRSF9, CASZ1, ENSG00000226664, KDM1A, RCC1, SNHG3, MFSD2A, NFYC, ENSG00000228776, ELAVL4, TTC39A, IFI44L, RSBN1, AL137856.1, RNVU1-4, RNVU1-14, AC245014.3, PGLYRP4, RPL34P5, IL6R-AS1, RXFP4, RPS23P9, HSD17B7, RPS17P6, ENSG00000234041,
AL136987.1, ATP2B4, GYG2P2, EIF2D, ENSG00000288738, MTARC2, TMEM63A, EXOC8, LINC01354, ENSG00000229291, ZNF695, ZNF669, ZNF692, ZNF692-DT, AKR1C3, ARL5B, PLXDC2, LOC124902388, ITGB1, ENSG00000232115, MRPS16, ENSG00000227540, ENSG00000278992, AL138759.1, LINC03046,
ENSG00000279672, CRACR2B, ZNF143-AS1, AC110058.1, ALKBH3, MIR1908, LRRC51, LRTOMT, AP003119.3, SNORA18, SNORD5, MIR1304, HEPHL1, HTR3A, SORL1-AS1, C1R, TMEM52B, ENSG00000255968, ENSG00000233381, AC009464.1, VDR, AC121338.2, KRT7-AS, CDK4, MIRLET7I,
LINC01465, GRIP1, AC130415.1, LOC105369911, WASHC4, ANKRD13A, ENSG00000280426, HSPB8, PRKAB1, HNF1A-AS1, CCDC62, MIR8072, SACS-AS1, RUBCNL, F7, RPL7AP4, CCDC198, CCDC196, ZFP36L1, EIF2B2, UNC79, ENSG00000290326, SLC12A6, SPINT1-AS1, ENSG00000260282,
ATOSA, CA12, DENND4A, ARNT2-AS3, FLYWCH1, ENSG00000260350, ALDOA, PRR14, PRSS8, SYNAGE, ENSG00000279344, AC009087.1, INPP5K, PITPNA-AS1, ENSG00000279174, AC005695.2, MAP2K3, MYO18A, TBC1D3P7, EFCAB13, LOC124904116, APOH, ENSG00000267471, ENSG00000262831, DLGAP1,
ENSG00000264296, ENSG00000267530, LOC101928450, CIRBP-AS1, OAZ1, ENSG00000273734, KDM4B, CAPS, AC104532.2, JAK3, IFI30, AC008738.3, AC008738.5, ZFP36, CXCL17, ZNF235, OPA3, LOC124904731, SACK1E, FGF21, ZNF649, LILRA2, ZSCAN5A, ZSCAN5A-AS1, ZNF667-AS1,
ZNF667, ENSG00000228643, ENSG00000230952, AC010872.2, ENSG00000235848, AC016995.1, LINC01820, U6, CD8A, MITD1, MRPL30, GCC2, AC079163.2, ENSG00000228236, ACVR1, RNA5SP111, SCN9A, ENSG00000227180, AC010983.1, PGAP1, Vault, AC008269.1, MIR7845, ENSG00000260861, SIRPG-AS1,
ENSG00000215589, ENSG00000243961, AL121782.1, MIR3193, NOL4L-AS1, ENSG00000231265, ADAMTS5, ENSG00000238220, RIPK4, ENSG00000289513, LINC00528, ENSG00000224027, APOL3, MRTFA, ACO2, ENSG00000227370, SAMM50, RNU6-1161P, AL022328.1, ENSG00000288831, TSEN2, RN7SL296P, LRRC2, WDR6, ENSG00000283189,
UQCC5, MITF, HMGB1P36, ENSG00000243974, CEP97, LOC124906382, ENSG00000283669, GRAMD1C, MIR4796, SLC49A4, ZNF148, ENSG00000289324, ZBTB38, RPL7AP24, MYNN, APOD, ENSG00000286870, TBC1D14, LCORL, ENSG00000250039, SLC34A2, ENSG00000231160, RNU6-1195P, ATP10D, ENSG00000286294,
KDR, ENSG00000251685, ANKRD17, THAP6, PLA2G12A, PABPC4L, PRSS48, NAF1, MSMO1, TENT4A, LINC01513, CCNH, RGMB, SLCO6A1, CAMLG, PCDHA11, MED7, SOX30, DOK3, PROP1, EEF1E1, LOC105374910, ENSG00000265818, ENSG00000288812, AL133268.4,
H3C12, SRPK1, STK38, RNU1-88P, ENSG00000219222, LOC100422453, MIR587, GTF3C6, TSPYL4, AL023693.1, STX11, EPM2A, AL023806.1, LRP11-AS1, EZR, LOC285804, COX19, ACTB, CPVL, AC008080.3, AOAH, TRGV9, SEPTIN7P2, DDC, RABGEF1,
ZKSCAN1, AC004839.2, ENSG00000278482, RN7SKP223, NOM1, ENSG00000291048, SH2D4A, RHOBTB2, ENSG00000253100, INTS9, AF279873.3, STAR, NSD3, AP3M2, LINC00293, ENSG00000233858, TCEA1, RNU6ATAC32P, SDR16C6P, AC091173.1, EYA1, CRISPLD1, TMEM67, LINC02845, TRPS1,
ENSG00000253438, LRATD2, ENSG00000289405, DENND3-AS1, ENSG00000253196, ENSG00000214121, NFIB-AS1, PGM5P2, MIR4289, PTGR1, SHOC1, CDK5RAP2, MRPS2, PIERCE1, C9orf163, RABL6, CCDC183-AS1, CHP1P3, RNU1-142P, USP11, TSPYL2, AL035427.1, RAP2C, RPS4Y1, AC006040.1,
AC011297.1, PGAM1P11, ENSG00000276470, AC254633.1, CFAP107, ENSG00000290851, ATP13A2, ENSG00000288636, AL139254.3, ZBTB40, MYOM3, ENSG00000230703, SNORA16A, SNHG12, ENSG00000229388, UTP11, MACF1, SMAP2, PLK3, ENSG00000229815, LRP8, ENSG00000236341, C8B, AL606519.1, AGL,
DBT, AC099670.3, AKNAD1, DENND2D, MOV10, ENSG00000226419, LRIG2, LRIG2-DT, DCLRE1B, SEC22B, RNVU1-3, GOLPH3L, ENSG00000238279, INTS3, TMEM79, MPZ, ENSG00000215838, DUTP6, TADA1, AL162431.1, AL390856.1, COLGALT2, LOC124904471, PHLDA3, BTG2,
BTG2-DT, IL20, SLC30A1, MIR1182, KIAA1217, RNU7-22P, PARD3, ZNF487, KIFBP, RGR, PIK3AP1, GSTO1, IKZF5, ACADSB, CHST15, AL157888.1, IFITM3, RNH1, GATD1, GATD1-DT, AC051649.1, DENND5A, RNF141, AC009869.1, DCDC1,
AL049629.1, AC116021.1, BANF1, EIF1AD, KMT5B, CCND1, ARAP1, ME3, SLC35F2, RNU6-893P, MCAM, FYRD1, ENSG00000254607, RAD52, U47924.3, ENSG00000288954, LMNTD1, ENSG00000256159, HOXC8, CBX5, HNRNPA1, ENSG00000289154, NFE2, AC034102.8, ESYT1,
AC034102.6, LRIG3-DT, ENSG00000139323, GALNT4, ENSG00000270344, PLXNC1-AS1, TMEM263-DT, AC079384.2, PRKAB1-AS1, DYNLL1, NRAV, P2RX2, LINC00540, ENSG00000235115, RN7SKP2, AL161714.1, RN7SL700P, ING1, TUBGCP3, CHD8, LINC03199, AP4S1, LOC124900346, SIPA1L1-AS1, RNU4ATAC14P,
AC007686.3, LINC02289, AL512791.1, BTBD7, LOC124903387, ENSG00000279537, LOC105376713, PIGB, CGNL1, ENSG00000289066, LETR1, ENSG00000285700, AC005606.1, ENSG00000261612, AC004381.1, NDUFAB1, AC007728.3, RNU6-1110P, CES4A, DUS2, DDX28, NFATC3, AC012321.1, TUBB3, AC092143.2,
SRR, MED31, C17orf100, KSR1, RNU6-1034P, SLFN11, LOC101927369, AC006441.1, ENSG00000290053, PRR11, SKA2, TLK2, LINC01152, CDC42EP4, UNC13D, LOC124900409, AP005131.2, RNMT, MIMS1, ENSG00000286583, ENSG00000231544, ZCCHC2, ATP5F1D, MAP2K7, AC010336.1,
ENSG00000269243, ENSG00000280282, SYCN, LYPD3, APOC1, GIPR, AC011484.1, PNMA8B, PTGIR, SLC8A2, ZNF331, ZSCAN22, LOC105372480, TRAPPC12, LOC124900536, AC012506.3, TP53I3, ENSG00000217643, SUPT7L, MRPL33, LINC02613, ENSG00000215263, ENSG00000226702, ENSG00000289943, LINC02831,
ARHGAP25, RNU1-38P, CREG2, AC007556.1, SP3, AC010894.3, ZSWIM2, NAB1, TMEM237, AC007879.3, CATIP-AS2, RAMP1, AC124861.2, ENSG00000235351, MRPS26, RPF2P1, MROH8, ADA, AL008726.1, B4GALT5, PSMA7, SS18L1, ASMER1, ITGB2, ENSG00000284630,
ENSG00000275361, RPL23AP82, LOC124906209, MRPS25, GLB1, TMPPE, ZNF501, ZNF589, NME6, RASSF1-AS1, PCBP4, AC108752.1, CD200R1P1, MYLK, AC108673.3, FAM86HP, FAIM, ENSG00000289986, TM4SF1-AS1, MISO1, TIPARP, ENSG00000279862, MTHFD2P7, ENSG00000233487, ENSG00000287786,
KLF17P2, LAP3, ENSG00000289902, COMMD5P1, UBA6, UGT2B15, LOC107986208, PTPN13, ENSG00000250202, ENSG00000251309, NFKB1, AF213884.3, TBCK, AIMP1, SH3D19, ENSG00000289197, DAB2, ENSG00000286656, ENSG00000289206, MIR449C, ENSG00000213830, RPL27AP5, AGGF1, LOC124901013, LINC01455,
RIOK2, AC008883.3, ENSG00000230789, AC025437.3, RPS15P6, RNA5SP200, ENSG00000290009, H2BC17, H2AC17, ENSG00000270896, MRPS18B, MUCL3, HLA-DRB1, RCAN2, RCAN2-DT, RPS6P8, IRAK1BP1, AL078599.2, DOP1A, ENSG00000228506, SLC60A2, SLC60A2-DT, ROS1, PKIB, PTPRK,
VNN2, ENSG00000218499, ENSG00000229036, AL627422.2, LOC112267969, AC093627.1, IGF2BP3, MTURN, RP9P, ENSG00000188185, ENSG00000241057, VOPP1, MRPS17, ENSG00000225969, CCL26, TMEM60, SEMA3A, ENSG00000235243, CYP3A137P, AC005050.3, BCAP29, MIR592, GRM8, HILPDA, HILPDA-AS1,
ENSG00000273184, TRBV7-3, ENSG00000183122, CTSB, ENSG00000245281, TTI2, SNORD13, SNAI2, ENSG00000288761, ENSG00000272192, AC084082.1, ENSG00000253952, ENSG00000253237, AP001330.4, ENSG00000253633, ATP6V1C1, AP003550.1, EBAG9UORF, FREM1, AL512643.2, TUBB8P1, ENSG00000279489, PIP5K1B, CTSL, PALM2AKAP2,
STOM, LOC102723324, MAGED1, LOC124900490, SEPTIN6, ENSG00000279601, RNU6-382P, VMA21, AF274853.1, DUSP9, RPL22P3, SRRM1, ENSG00000278997, AL513327.1, CFAP144, BTBD19, DHCR24, ENSG00000290013, RNA5SP50, AC092807.3, ENSG00000274265, ENSG00000289614, AC242842.1, ENSG00000284964, FLG-AS1,
SNORA58B, TRIM46, KRTCAP2, LINC02772, CADM3, TAGLN2, NOS1AP, ADCY10, ENSG00000288139, RNASEL, ATP6V1G3, IL10, AL122008.1, ENSG00000236894, HSD17B7P2, RASSF4, TMEM72-AS1, AL353801.3, MYPN, OIT3, KCNMA1-AS1, ENSG00000224851, PCGF5, ENSG00000232805, LCOR,
LBX1-AS1, SHOC2, BBIP1, RNU6-1121P, SFXN4, CTBP2, INSYN2A, BTBD10, AC100768.1, ENSG00000271332, ENSG00000255146, CDCA5, ZFPL1, CDC42EP2, PACS1, SYT12, FCHSD2, FAM168A, ENSG00000288255, ARHGAP20, ZW10, LNC-RHL1, PRMT8, ENSG00000272921, RNU6-254P,
REP15, AC012150.1, ENSG00000252204, ENSG00000257718, AC004241.3, CACNB3, ERBB3, AC090109.1, BBS10, TMTC2, AC091214.1, BLTP3B, ACTR6, TTC41P, SART3, TMEM116, PLBD2, SIRT4, MTRFR, ENSG00000279233, ENSG00000279695, AL136439.1, LCP1, RN7SL761P, RNA5SP39,
LOC101929718, TRAJ6, PABPN1, AL133163.2, MAP4K5, ATL1, ENSG00000258623, ACTN1-DT, SLC10A1, LINC00642, ENSG00000258666, RN7SL487P, ENSG00000199730, SNX1, CIAO2A, CSNK1G1, RNU5A-1, ENSG00000259375, RNU7-195P, IDH2, LOC105370969, ENSG00000260803, NPRL3, ENSG00000260565, AC012178.1,
ENSG00000261617, NDE1, MIR484, POLR3E, AQP8, ENSG00000247735, ENSG00000260450, N4BP1, ENSG00000289119, AC027688.2, AC109462.1, CES1, AC009090.1, NUDT7, ENSG00000279841, MIR5093, ENSG00000262708, EIF5A, AC118755.1, RN7SL138P, AC007923.1, TADA2A, ACACA, GFAP, TMEM100,
ENSG00000265313, RNU6-450P, PRR29-AS1, CEP112, ABCA6, ENSG00000267518, TK1, AFMID, RPL12P37, YES1, CABLES1, AC090772.1, ENSG00000212051, RMP24, ENSG00000278986, MOCOS, COSMOC, LOC101927857, TCF4, TMEM259, RNU6-2, ANKRD24, FEM1A, AC005523.1, ARHGEF18,
AC020934.2, RAD23A, NWD1, RPL18A, NAXEP2, LOC124904701, AC093227.1, ZNF573, PSMC4, ZNF780B, NPAS1, EHD2, DKKL1, MED25, TARM1, AC099344.2, AC010883.1, ACYP2, ENSG00000289065, ACTR1B, LOC124900516, IL18RAP, NPHP1, LINC01191, AC012508.1,
AC012508.2, AC010976.1, RPL21P34, MAP3K19, KYNU, QTMAN, ZEB2, ENSG00000226213, RBMS1, SPC25, UBE2V1P6, DCAF17, METTL8, ENSG00000213148, ENSG00000234663, ENSG00000234446, UGT1A7, SIRPA, RPS4XP2, ENSG00000276385, AL049794.2, SNX5, PELATON, RIPOR3-AS1, AL109806.2,
SNORA80A, ENSG00000223799, IL10RB, ENSG00000226543, TUBA8, HIRA, TXNRD2, YPEL1, IGLV3-19, GGT1, GRK3, GRK3-AS1, LIF-AS1, AL008719.1, ENSG00000272834, PHF5A, C22orf46P, RPS25P10, MLC1, AC022001.2, AC018359.1, ZNF445, ENSG00000227398, ENSG00000280173, NICN1,
GXYLT2, GAP43, TOPBP1, ENSG00000291042, PLSCR2, ENSG00000290079, ENSG00000242151, AC073359.2, RSRC1, AC026353.1, USP13, ATP13A3, UVSSA, GNPDA2, OCIAD1, LINC02496, CENPC, ANKRD17-DT, CXCL11, ENSG00000274154, RAP1GDS1, ENSG00000214559, C4orf54, ZNF969P, ENSG00000250500,
TNIP3, MIR4799, AC010425.1, ACTBL2, PIK3R1, ENSG00000285000, LHFPL2, ENSG00000249776, ENSG00000251361, RFESD, EFNA5, LOX, LECT2, ENSG00000288892, STK32A, FARS2-AS2, SNRNP48, ENSG00000285219, ENSG00000225173, PPP1R10, POLR2LP1, ZNF76, RNU6-464P, ENSG00000289911, AL646090.2,
ENSG00000280135, NUS1, ENSG00000289372, ENSG00000169075, ENSG00000289190, TAAR3P, FABP12P1, RAET1E, AL596442.2, AC093627.3, AGR2, HNRNPA2B1, CBX3, ENSG00000213786, NPSR1-AS1, ENSG00000290087, C7orf25, ABCA13, AC068533.3, CYP51A1, CYP51A1-AS1, RPL7P60, ENSG00000242154, AC106873.1, ENSG00000228700,
LOC101929470, TUBBP1, PPIAP84, AC009630.2, LINC01111, ENSG00000248050, AC104316.2, TRAPPC9, SPATA6L, HRCT1, SLC28A3, FBP1, AL589843.1, ENSG00000233820, NANS, TXN, RN7SL57P, SHROOM2, AL591503.1, ENSG00000231809, PJA1, PAK3, ZCCHC12, ATP11C, LINC00632,
FAM3A, AL513320.1, ENSG00000227634, SLC2A7, RPS16P1, PLA2G2C, ENSG00000289554, DNAJC8, NT5C1A, AC098484.2, RNU6-880P, AL139289.3, EIF2B3, NDC1, ENSG00000283445, JUN, AL136985.2, TM2D1, AK4, ZRANB2-DT, MCOLN3, PSRC1, LINC01397, SLC16A1, RN7SL432P,
MAB21L3, LOC124904669, RFX5, RFX5-AS1, SMG5, ALDH9A1, NPHS2, RNU5F-2P, MR1, EDEM3, KIF14, CSRP1, CHIT1, NUAK2, RHEX, FCAMR, TRIM11-AS1, LOC124900442, LOC100421842, CHRM3-AS2, SDCCAG8, RNA5SP298, AC022535.1, ENSG00000288922, ARMC3,
SGMS1, AIFM2, MICU1, ANXA7, MINPP1, OPALIN, RPEL1, AC005383.1, LINC00601, JAKMIP3, RPL21P97, CCDC179, AL035078.3, ENSG00000286704, ENSG00000256196, LOC105369329, SCGB2A1, YIF1A, AP001107.5, ARHGEF17-AS1, TSKU-AS1, DLG2, ENSG00000255422, MIR4493, HYLS1,
ENSG00000254842, CHD4, ACSM4, FAM86FP, ENSG00000289766, AC007655.2, RERG-AS1, AC012038.1, RPL21P101, ENSG00000258104, TNS2-AS1, GPR84, AC025162.2, AC073896.4, RBMS2, LRIG3, SAXO6, RAB21, AC079598.1, DCN, ENSG00000257359, SPATA13-AS1, RNF6, GTF3A, LINC00365,
ENSG00000236094, NHLRC3, ELF1, ARGLU1, ENSG00000272274, ENSG00000227248, GRTP1, ENSG00000289904, ENSG00000289757, PTCSC3, DMAC2L, ENSG00000186369, AL390816.2, RIOX1, PROX2, NRXN3, FLRT2-AS1, SERPINA6, LINC01852, KNSTRN, PYGO1, ENSG00000285805, PPIB, RPLP1, LINC02204,
AC090181.2, BLM, CRTC3-AS1, ENSG00000258754, ENSG00000262703, ZC3H7A, AC010654.1, MARF1, ENSG00000280429, AC009152.6, AC005632.5, ENSG00000252461, ENSG00000260650, RNU1-123P, CDH13-AS2, ARRB2, PLSCR3, FOXN1, SPAG5, ENSG00000286030, CCL3, CDC6, LINC00974, KLHL10, SRP14P3,
SEPTIN4-AS1, VMP1, PTRH2, TUBD1, ENSG00000265262, STRADA, CACNG4, ENSG00000289877, C17orf58, AC007780.1, AC011120.1, COG1, EXOC7, ENSG00000267168, RNU4-47P, LINC01979, CARD14, MIR4730, MILIP, AC132872.1, ENSG00000266445, ARHGAP28, NDUFV2, CABYR, MIR3929,
MIR5583-1, MIR5583-2, MEX3C, ENSG00000289724, RTTN, LOC105372180, AC079070.1, ENSG00000279433, AC010641.2, AC004449.1, AC011498.3, CD70, SLC44A2, ENSG00000280412, CIB3, AC010463.3, ENSG00000273654, ENSG00000267383, ENSG00000269837, AC092329.4, AC008738.1, ENSG00000267422, PSMD8, MIR6088, ERCC1,
BBC3, RN7SL708P, AC010325.2, ZNF613, ZNF606-AS1, COLEC11, ENSG00000223734, AC012506.2, PRKD3, CYP1B1-AS1, HNRNPLL, LINC01913, ENSG00000233891, RPS4XP5, ACTR2, MRPL53, ENSG00000203363, ENSG00000232504, AC133644.2, MRPS5, TSGA10, IL33R, AC110769.1, EPB41L5, MIR4785,
ENSG00000237655, GULP1, ENSG00000290906, FASTKD2, MDH1B, SLC11A1, LOC105373888, LOC124907995, SP100, ATG16L1, LZTS3, ENSG00000289183, TP53INP2, MMP24OS, ENSG00000290934, CPNE1, RBM12, KCNK15, LINC01260, AL118522.1, ENSG00000275958, USP25, ENSG00000230198, KRTAP19-3, MIS18A-AS1,
ENSG00000226054, C2CD2, SPECC1L, SPECC1L-ADORA2A, AL020994.1, RBFOX2, TNRC6B, ENSG00000224856, TIMP4, CLASP2, ENSG00000288972, AC006059.4, NDUFAF3, DALRD3, MIR425, MIR191, RRP9, ENSG00000270562, AC110491.1, MIR3921, RNA5SP139, SLCO2A1, BPESC1, ENSG00000239351, LOC105374171,
TRIM59, TRIM59-IFT80, MECOM-AS1, ECT2, NLGN1, ZNF639, ENSG00000145075, LINC03184, ENSG00000231770, LSG1, PI4K2B, ENSG00000280015, MIR4802, RNA5SP160, SLC30A9, CHIC2, EXOC1L, ENSG00000249985, SEC31A, RNU6-615P, AC004054.1, EIF4E, MIR3684, DAPP1, ENSG00000291201,
FGF2, ELF2, AC106895.1, TENM3, ENSG00000250645, AC026787.1, LINC02112, TMEM183AP2, SKP2, LMBRD2, PRELID3BP4, ENSG00000250711, PLPP1, ENSG00000285804, AC026726.1, AK3P4, ENSG00000164616, HBEGF, HARS2, HARS1, ENSG00000250343, MIR145, ENSG00000241907, TNIP1, MRPL22,
ENSG00000248929, RUFY1, MGAT4B, AL033381.2, DSP-AS1, H4C1, ENSG00000224157, UBR2, RUNX2, ENSG00000271857, LOC124900229, ENSG00000231533, AL138731.1, PNISR, SCML4, TMEM200A, LINC01013, MTFR2, LOC124900217, C1GALT1, SNORD65C, LOC105375216, ENSG00000290103, ENSG00000231916, MAGI2,
GNAI1, TMBIM7P, MIR4652, SRPK2, ENSG00000287011, MTND5P8, LOC729998, ATP6V0A4, ENSG00000241661, DEFB134, AC068880.3, AC084262.1, RNU6-663P, AC137579.1, AC044893.2, AC087627.1, RNU6-1220P, ENSG00000254181, ENSG00000254644, RAD21, RAD21-AS1, MIR3610, CCAT2, RN7SL592P, PSIP1,
RPS6, FOCAD-AS1, MYORG, RPS2P34, SNORA84, MIR3651, PPIAP88, TRIM32, AL360268.2, AL353803.5, LOC124900284, RXRA, MIR651, ZRSR2, SSX5, LOC100420083, MIR676, LAMP2, ENSG00000232155, TPRG1L, PARK7, RNU5E-1, AL021155.5, ENSG00000284710, ENSG00000285959,
ASAP3, AC114489.1, ZNF684, CTPS1, CCDC30, ERI3, ZFYVE9, LINC01767, UBE2U, DR1, ENSG00000223745, UBE2WP1, SLC30A7, NRAS, LOC124904634, ACP6, AC241644.3, AL450992.3, ENSG00000225082, KIRREL1, SLAMF7, NMNAT2, ENSG00000289732, CFH, ENSG00000289697,
LOC124900453, IL19, AL445493.2, ENSG00000283518, LINC02257, ENSG00000289880, AL355472.3, WDR64, WDR37, ENSG00000289994, ENSG00000270811, AL390835.1, ENSG00000234813, MPP7, LINC02644, ENSG00000270192, TFAM, AC073389.1, BMPR1A, CH25H, BTAF1, RAB11AP1, ZDHHC16, EXOSC1, NDUFB8,
PPRC1, GSTO2, AL139120.1, CD151, ENSG00000230593, OR52Z1, AC025300.1, MIR6073, E2F8, MUC15, AC090692.3, ENSG00000271350, RNU5E-10P, SLC22A9, ENSG00000290061, OVOL1, LINC02747, MIR3664, NUMA1, RNA5SP343, SNORD6, SNORA32, SNORA1, SNORA8, ENSG00000270578,
MMP1, ENSG00000270969, ATM, SIK3, AP000936.1, AP001977.1, LINC02371, CD163, ENSG00000255910, TCP1P3, HDAC7, TMT1A, ENSG00000257137, LINC00592, HOXC9, SCAT2, RNU6-950P, COPZ1, ENSG00000289854, LINC03235, RPL7P39, ENSG00000251301, AC089984.1, ENSG00000257345, AC089985.1,
HCAR1, ENSG00000233780, RPS3AP44, SOHLH2, ENSG00000277831, RCBTB2, AL157813.1, ENSG00000287599, ENSG00000289900, SPRY2, RNU6-67P, ENSG00000289878, NALCN-AS1, OR4K17, OSGEP, APEX1, RN7SL189P, TRAV30, HOMEZ, LOC112268136, ENSG00000258387, ENSG00000258537, GNPNAT1, GNPNAT1-DT, LRRC9,
AL133299.1, RNU6-398P, PPP1R36, ENSG00000259078, ENSG00000289340, ENSG00000284959, FLRT2, LINC02317, NDUFB1, EML1, BEGAIN, AC009268.3, LINC02915, CTDSPL2, ITGA11, MIR4312, UACA, LOXL1-AS1, ENSG00000259544, AC015722.1, IGF1R, ENSG00000259424, ENSG00000289271, PGAP6, RPL23AP5,
PDPK1, ACSM3, AC127459.1, ATXN2L, AC145285.3, ENSG00000260249, AC009166.1, ENSG00000262962, HP, PSMD7, PSMD7-DT, ENSG00000270945, AC009063.1, RNU1-103P, ENSG00000289932, BANP, ENSG00000260420, ENSG00000280408, ENSG00000271029, AC005224.2, AC020558.2, ALDH3A1, ENSG00000280069, LNCMB1, H2BN1,
MED24, CASC3, RARA-AS1, AC099811.4, ATP6V0A1, ARL4D, ENSG00000263293, AC018521.3, NOG, TSPOAP1-AS1, RNU6-97P, LOC105371899, ENSG00000280122, RPTOR, ENSG00000289764, TEPSIN, OXLD1, LINC01970, RNU6-702P, SS18, ENSG00000267337, ZBTB7C, AC090409.1, BCL2, AC125437.1,
ARID3A, GNA15-DT, DUS3L, ICAM4, PLPPR2, PODNL1, AC020908.2, REX1BD, RN7SL789P, UBA2, AC092295.1, ZNF260, ZNF829, ZNF568, FBXO27, EXOSC5, BCKDHA, ZNF428, ZNF234, ENSG00000289428, COX6CP7, PRMT1, FCAR, ALKAL2, LOC100130731,
MATN3, HS1BP3-IT1, LOC100507562, ADGRF3, LINC01460, ENSG00000228262, ENSG00000226972, AC092839.2, TPRKB, ACTR3, AC110769.2, UBXN4, ENSG00000273537, ENSG00000277444, KIF5C, AC009495.1, LOC105373742, PLEKHA3, ZNF385B, NCKAP1, ENSG00000270915, CYP20A1, ENSG00000289294, CMKLR2, RPSAP27,
CUL3, SNORD20, ENSG00000202099, LINC02991, CPXM1, ENSG00000230400, LOC124904963, ENSG00000279164, ZSWIM1, SALL4, ENSG00000280220, CTSZ, JAM2, B3GALT5, PTTG1IP, AP001505.1, IGLV3-10, KIAA1671, HPS4, C22orf31, WBP2NL, AL034546.1, RAD18, ATP2B2-IT1, LINC00620,
MIR563, PP2D1, ENSG00000229468, RNU1-96P, ENSG00000271943, AC116035.1, SS18L2, CCR2, DHX30, CDHR4, FRMD4B, EIF4E3, LOC102723364, UMPS, ENSG00000288713, TRH, NUDT16, ENSG00000249407, RNU6-1294P, TM4SF1, RNF13, AC026316.2, ENSG00000224611, MIR7977, ENSG00000224563,
AC080129.1, BOD1L1, MIR5091, CPEB2-DT, LOC124900916, ARAP2-AS1, LIMCH1, SRP72, ENSG00000289393, TMPRSS11D, AC021146.12, ENSG00000249763, THAP9, THAP9-AS1, PLAC8, AC104063.1, AC097478.1, METAP1, ADH4, SGMS2, SEC24B-AS1, ANK2-AS1, HSPA4L, SMARCA5, FGB,
ENSG00000249623, AC079768.4, RNU2-34P, LINC02213, ENSG00000280017, DNAH5-AS1, CDH18, ENSG00000250629, AC114977.2, ENSG00000280159, MIR449B, TRAPPC13, SHLD3, LOC359819, EEF1B2P2, RNU6-1232P, MARVELD2, MAP1B, ARHGEF28, IQGAP2, MEF2C-AS1, POLR3G, MBLAC2, AC026780.1, MIR548P,
PDZPH1P, RAPGEF6, ENSG00000230612, VTRNA2-1, Vault-3, ENSG00000232174, SPARC, MAT2B, WWC1, LINC01944, ECI2, AL136309.4, ENSG00000286316, PRL, RIPOR2, LOC105374981, HLA-A, LINC01276, CRISP3, RPL31P28, LINC01564, LINC00680, LOC101927293, ENSG00000283352, TMEM30A-DT,
LOC124901497, SLC18B1, ENSG00000289850, ENSG00000288910, EZR-AS1, AL109924.4, PHF10, AL354892.1, AL354892.2, GNA12, DGKB, SOSTDC1, LSM5, LOC124901617, RNU6-575P, ENSG00000291208, ZNF680, TMEM243, GATAD1, PPP1R9A, SEM1, FIS1, CAV1, AC083880.1, OR2F1,
AGAP3, MIR7160, HR, ENSG00000287185, SDAD1P1, AC025871.2, AC024451.4, RP1, CA8, C8orf44, MATN2, ANKRD46, MIR1205, PTK2, DENND3, MAPK15, RN7SL395P, DOCK8, UHRF2, MTAP, ENSG00000264545, ENSG00000287551, MIR4667, GDA, DNAJC25,
DNAJC25-GNG10, ENSG00000226604, ENSG00000288841, LOC107987142, ACE2, LOC124900492, ZFX, MAOB, MIR222, MIR221, ENSG00000235636, MIR223HG, ENSG00000232735, ENSG00000282933, ENSG00000101883, FERP1, MBNL3, LINC02243, RTL8B, FHL1, ENSG00000290385, SDHB, LOC130932201, RNU5D-1, CYP4A11,
PODN, ENSG00000238242, ENSG00000234784, ENSG00000248458, DNASE2B, RNU7-70P, CD2, RAB13, ENSG00000285641, MIR4258, TSACC, CCT3, GPATCH4, METTL25B, ISG20L2, ENSG00000286005, F11R, ENSG00000213060, ENSG00000260990, IER5, ENSG00000289589, CFHR4, IPO9, CHI3L1, ST13P19,
AL606468.1, CAPN2, H2BC26, AL160408.2, RNY4P16, LINC02642, ENSG00000289897, SLC39A12, SLC39A12-AS1, ABI1, RN7SL63P, SNORD3J, ANXA8, ENSG00000270369, EIF4EBP2, AL603756.1, STAMBPL1, LOC124902477, FAF2P1, MIR146B, SFR1, BET1L, RIC8A, ENSG00000230980, TRIM22

Transcription factor: CEBPB (CCAAT enhancer binding protein beta)
